Cell type: Epithelial cell, Esophagus, Esophageal Squamous Cell Carcinoma
Species: Homo sapiens
Database: CellMarker 2.0
Cell Ontology: CL:0000066
Papers: Unbalanced YAP-SOX9 circuit drives stemness and malignant progression in esophageal squamous cell carcinoma. Oncogene 2019 (PMID 30401982) | circGSK3β promotes metastasis in esophageal squamous cell carcinoma by augmenting β-catenin signaling. Molecular cancer 2019 (PMID 31722716) | Dissecting esophageal squamous-cell carcinoma ecosystem by single-cell transcriptomic analysis. Nature communications 2021 (PMID 34489433)
Tissue: Esophagus
Condition: Esophageal Squamous Cell Carcinoma

Marker genes (6):
- Claudin: experiment (PMID 31722716)
- E-cadherin: experiment (PMID 30401982, 31722716)
- EPCAM (epithelial cell adhesion molecule): experiment (PMID 34489433)
- KRT14 (keratin 14): experiment (PMID 34489433)
- KRT5 (keratin 5): experiment (PMID 34489433)
- SFN (stratifin): experiment (PMID 34489433)
